Set: TG(24:1(15Z)/20:2n6/18:2(9Z,12Z))
Species: Homo sapiens
Database: Harmonizome dataset HMDB Metabolites of Enzymes
Link: http://www.hmdb.ca/metabolites/HMDB52190
Set type: metabolite
Association: protein-metabolite associations by manual literature curation
Measurement: association by literature curation

Genes (34):
- APOA4 (apolipoprotein A4)
- APOB (apolipoprotein B)
- MOGAT1 (monoacylglycerol O-acyltransferase 1)
- LIPC (lipase C, hepatic type)
- LIPG (lipase G, endothelial type)
- MOGAT3 (monoacylglycerol O-acyltransferase 3)
- CD36 (CD36 molecule (CD36 blood group))
- MTTP (microsomal triglyceride transfer protein)
- LIPF (lipase F, gastric type)
- APOE (apolipoprotein E)
- APOA1 (apolipoprotein A1)
- CPT1A (carnitine palmitoyltransferase 1A)
- CPT1B (carnitine palmitoyltransferase 1B)
- MOGAT2 (monoacylglycerol O-acyltransferase 2)
- CEL (carboxyl ester lipase)
- PNLIP (pancreatic lipase)
- LPL (lipoprotein lipase)
- PNLIPRP2 (pancreatic lipase related protein 2 (gene/pseudogene))
- PNPLA3 (patatin like domain 3, 1-acylglycerol-3-phosphate O-acyltransferase)
- CETP (cholesteryl ester transfer protein)
- APOC3 (apolipoprotein C3)
- SLC27A1 (solute carrier family 27 member 1)
- DGAT1 (diacylglycerol O-acyltransferase 1)
- MGLL (monoglyceride lipase)
- CES1 (carboxylesterase 1)
- LIPE (lipase E, hormone sensitive type)
- PLB1 (phospholipase B1)
- APOA5 (apolipoprotein A5)
- LIPA (lipase A, lysosomal acid type)
- PNPLA4 (patatin like domain 4, phospholipase and triacylglycerol lipase)
- CPT2 (carnitine palmitoyltransferase 2)
- DGAT2 (diacylglycerol O-acyltransferase 2)
- PNLIPRP1 (pancreatic lipase related protein 1)
- P4HB (prolyl 4-hydroxylase subunit beta)
